HP_ABNORMAL_PERIOSTEUM_MORPHOLOGY
Homo sapiens, MSigDB 2026.2.Hs, Human Phenotype Ontology

Abnormal periosteum morphology. An anomalous structure of the periosteum, i.e., of the membrane that covers the outer surface of bones. [https://orcid.org/0000-0002-0736-9199]

Exact source: HP:0030313

Members (9):
COL1A1, FAM20C, FGFR2, GALNT3, HPGD, IL1RN, KL, SLCO2A1, TRPV6
